# small GTPase binding (GO:0031267)

Organism: Caenorhabditis elegans
Source: WormEnrichr library GO Molecular Function GeneRIF
Set type: genes linked to the term through PubMed papers that mention both

Genes (82):
sid-5 eri-1 tub-1 lin-18 rab-5 apl-1 amph-1 cdc-42 ced-7 dop-2 unc-108 rab-8 dapk-1 srbc-66 goa-1 pdr-1 arl-13 max-2 nrf-5 rme-6 sar-1 rga-2 nca-2 rap-1 rab-28
gop-1 rab-35 rhgf-2 dop-3 pat-2 rab-10 rab-7 sand-1 rho-1 rin-1 ric-19 arl-3 atg-9 haf-4 haf-9 ral-1 mom-5 mpz-1 vab-8 cccp-1 M57.2 rab-11.1 vps-45 lin-45 unc-89
mib-1 unc-104 chdp-1 nduf-7 dma-1 cdc-48.1 unc-119 exoc-7 unc-116 rei-1 ced-10 exoc-8 let-502 pde-4 mig-2 ced-1 cyk-4 egl-30 dhc-3 grk-2 tbc-2 ksr-1 sli-1 srbc-64 rbg-3
eat-3 arl-8 unc-5 spv-1 eat-17 apg-1 ccm-3
